Organism: Bos taurus
Source: Gene Ontology annotations
Aspect: cellular component
Evidence codes: IBA biological aspect of ancestor; IEA electronic annotation; ISS sequence or structural similarity

Genes annotated directly (13):
- SMUG1 (single-strand-selective monofunctional uracil-DNA glycosylase 1): located in, ISS
- CCDC86 (coiled-coil domain containing 86): is active in, IBA | located in, IEA; ISS
- RPL7A (ribosomal protein L7a): part of, IEA
- H1-2 (H1.2 linker histone, cluster member): is active in, ISS; IEA | located in, IEA
- MYG1 (MYG1 exonuclease): is active in, IEA | located in, IEA
- TRMT1L (tRNA methyltransferase 1 like): is active in, ISS | located in, IEA
- RNF20 (ring finger protein 20): located in, ISS
- DNAJC2 (DnaJ heat shock protein family (Hsp40) member C2): part of, IEA
- WDR74 (WD repeat domain 74): colocalizes with, ISS | is active in, IBA | located in, IEA
- F6R8Z4: part of, IEA
- RRS1 (ribosome biogenesis regulator 1 homolog): is active in, IBA | located in, IEA; ISS
- UTP15 (UTP15 small subunit processome component): is active in, IBA | located in, IEA; ISS
- TP53 (tumor protein p53): located in, ISS

Genes annotated directly: is active in, IBA (15):
A0A0A0MPA5, A0A3Q1M2F6, ADAR, ADARB2, CDC14B, DDX1, EIF4A3, EXOSC5, GEMIN4, GPATCH4, KATNBL1, LIAT1, LOC107132243, LOC112442392, NPM2

Genes annotated directly: located in, IEA (463):
A0AAA9RYL9, A0AAA9S9T4, A0AAA9T436, A0AAA9TSS4, A0ABI0P2G1, AATF, ABHD14B, ABL1, ADARB1, AEN, AIRIM, ALKBH2, ANG2, APTX, ARL2, ARL4D, ARL6IP4, ASNA1, ATF6, ATF6B, ATXN1, ATXN1L, AXIN1, BLM, BOP1,
Bos taurus (cattle) ACEA small nucleolar RNA U3 (ENSBTAG00000048477.1), Bos taurus (cattle) ACEA small nucleolar RNA U3 (ENSBTAG00000048860.1), Bos taurus (cattle) ACEA small nucleolar RNA U3 (ENSBTAG00000057669.1, ENSBTAG00000060910.1), Bos taurus (cattle) ACEA small nucleolar RNA U3 (ENSBTAG00000061660.1), Bos taurus (cattle) ACEA small nucleolar RNA U3 (ENSBTAG00000062591.1), Bos taurus (cattle) ACEA small nucleolar RNA U3 (ENSBTAG00000065149.1), Bos taurus (cattle) ACEA small nucleolar RNA U3 (ENSBTAG00000066032.1), Bos taurus (cattle) Small nucleolar RNA U3 (ENSBTAG00000053017.1), BRF2, C17H12orf43, C1QBP, CAMKMT, CCDC137, CDK8, CDKN1A, CEP85, CETN3, CHD3, CHD7, CHP2, CHTOP, CIAPIN1, CMAS, COIL, CPS1,
CUTC, DAXX, DCAF13, DDX11, DDX23, DDX31, DDX49, DDX5, DDX52, DEDD, DGCR8, DGKQ, DIS3, DNAJB1, DNAJC21, DOLK, DROSHA, E1BHA5, EIF3L, EIF6, EIPR1, ELAVL1, EMG1, EMX1, EN2,
ENDOV, ERCC6, ERF, ERI1, ESF1, ETV4, EXOSC1, EXOSC10, EXOSC2, EXOSC7, EXOSC8, F1N7K4, F6Q2B2, FAM133B, FANCD2, FBL, FBLL1, FBXO11, FCF1, FEN1, FGF18, FGF22, FMR1, FOXM1, FST,
GAR1, GET3, GLI2, GNL3, GON7, GPER1, GTF2H5, GTPBP10, GTPBP4, GZF1, H1-0, HABP4, HAND1, HAND2, HEATR1, HECTD1, HIRIP3, HJURP, HMGB2, HOMEZ, HOXD9, HSPA8, HSPA9, HUS1, IFI35,
ILF2, ILF3, IMP3, INKA2, INO80B, INO80E, INTS4, IPPK, ISG20, ISG20L2, ITPR3, KAT5, KAT6A, KDM2B, KDM5A, KIF18B, KIF20B, KLF6, KNOP1, KRR1, L3MBTL3, LAS1L, LIN28A, LIN28B, LOC112441681,
LOC112442841, LOC112442863, LOC112442864, LOC112442865, LOC112442867, LOC112442868, LOC112442869, LOC112442870, LOC112443048, LOC112443257, LOC112443347, LOC112443683, LOC112444679, LOC112445280, LOC112445282, LOC112446470, LOC112446511, LOC112446512, LOC112446513, LOC112446514, LOC112446881, LOC112447200, LOC112447201, LOC112447619, LOC112447644,
LOC112448633, LOC112448634, LOC112448635, LOC112448927, LOC112448948, LOC112448949, LOC112449396, LOC112449634, LOC132343974, LOC132345852, LOC513055, LOC785868, LOC787714, LRP1, LRWD1, LYAR, MACROD2, MACROH2A1, MAP1S, MARS1, MBIP, MCRS1, MDM2, MDN1, MED27,
MEG8, METTL5, MIDN, MIF4GD, MIR1248-1, MIR1248-2, MIR1434, MIR1839, MIR2404-1, MIR2404-2, MIR2424, MIR2463, MIR6516, MIR664B, MIR677, MOB1B, MOB2, MPHOSPH10, MPHOSPH6, MRM2, MRO, MSC, MTDH, MUS81, MYCL,
MYCN, MYO1C, N4BP1, NAT10, NBN, NCAPD2, NEK11, NEK2, NF1, NF2, NFX1, NGDN, NHP2, NIP7, NLRP5, NMD3, NOC4L, NOL10, NOL6, NOLC1, NOP14, NOP56, NOP58, NOVA1, NRDE2,
NRIP1, NSD2, NSUN2, NUCLEOLIN, NUFIP1, NVL, OLA1, OSBPL3, OXR1, PA2G4, PARN, PARP10, PDCD11, PES1, PHF2, PHF6, PHF8, PHLDA1, PIH1D1, PIK3CB, PIMREG, PIN4, PLCZ1, PLK5, PML,
PNKP, PNMA2, PNO1, POLR1A, POLR1B, POLR1G, POLR1H, POLR2E, POLR2F, POLR2H, POLR2I, POLR2K, POLR2L, POP1, POP4, PPAN, PPM1D, PPP1CA, PPP1CB, PPP1CC, PRKDC, PRMT6, PSPC1, PTBP1, PUM3,
PWP1, PWP2, PYCARD, PYM1, RAC1, RAD17, RAD51, RASL11A, RBBP5, RBBP6, RBM14, RBM19, RCL1, REV1, REV3L, REXO4, REXO5, RGS12, RGS2, RMP64, RNF169, RPL10A, RPL19, RPL23, RPL27,
RPL29, RPL7L1, RPP14, RPP25, RPP30, RPP40, RPS11, RPS12, RPS13, RPS15A, RPS16, RPS17, RPS19, RPS2, RPS23, RPS24, RPS25, RPS27, RPS27A, RPS28, RPS3, RPS3A, RPS5, RPS6, RPS8,
RPS9, RRP1B, RRP7, RRP8, RRP9, RTF2, RXRB, SAP30L, SAPCD2, SCAF11, SCX, SENP3, SENP5, SETX, SF3B3, SFR1, SIN3A, SIRT1, SIRT2, SIX1, SKP2, SLX9, SMAD2, SMARCA4, SMARCB1,
SMC2, SMG6, SMG7, SNHG4, SNORD19, SNRNP35, SNU13, SPATS2L, SPC24, SPG11, SPTBN1, SRBD1, SRP19, SRP68, SSRP1, STAG2, STK24, STK35, SUB1, SUV39H1, TAF1B, TAF1C, TAOK2, TCF15, TDP2,
TENT4B, TEX10, TFIP11, TGS1, TMUB1, TMX1, TNP2, TNPO1, TOE1, TOP1, TOP2A, TOP2B, TSEN15, TSEN34, TSPYL1, TSPYL2, TTF1, TULP3, TXK, UBLCP1, UBTF, UCHL5, UPF3B, USP36, UTP11,
UTP18, UTP20, UTP23, UTP25, UTP3, UTP4, UTP6, WDR18, WDR3, WRN, WT1, XPO1, XPO6, XRCC5, XRCC6, XRN2, YAP1, YPEL2, YPEL3, ZBTB11, ZBTB14, ZC3H11A, ZCCHC7, ZCCHC9, ZEB1,
ZEB2, ZFP91, ZMAT3, ZMYND8, ZNF106, ZNF175, ZNF274, ZNF404, ZNF554, ZNF593, ZNF622, ZNF771, ZSCAN26

Genes annotated directly: located in, IEA | is active in, IBA (6):
- DDX56 (DEAD-box helicase 56)
- DHX9 (DExH-box helicase 9)
- IMP4 (IMP U3 small nucleolar ribonucleoprotein 4)
- NIFK (nucleolar protein interacting with the FHA domain of MKI67)
- NOC2L (NOC2 like nucleolar associated transcriptional repressor)
- TBL3 (transducin beta like 3)

Genes annotated directly: is active in, IBA | located in, IEA (62):
- ABT1 (activator of basal transcription 1)
- AOPEP (aminopeptidase O (putative))
- BMS1 (BMS1 ribosome biogenesis factor)
- BRIX1 (biogenesis of ribosomes BRX1)
- BUD23 (BUD23 rRNA methyltransferase and ribosome maturation factor)
- BYSL (bystin like)
- C1D (C1D nuclear receptor corepressor)
- CDKN2AIP (CDKN2A interacting protein)
- DDX18 (DEAD-box helicase 18)
- DDX21 (DExD-box helicase 21)
- DDX50 (DExD-box helicase 50)
- DDX54 (DEAD-box helicase 54)
- DDX55 (DEAD-box helicase 55)
- DHX33 (DEAH-box helicase 33)
- DHX37 (DEAH-box helicase 37)
- DNTTIP2 (deoxynucleotidyltransferase terminal interacting protein 2)
- E1BCL3
- EBNA1BP2 (EBNA1 binding protein 2)
- EXOSC4 (exosome component 4)
- FAM32A (family with sequence similarity 32 member A)
- FTSJ3 (FtsJ RNA 2'-O-methyltransferase 3)
- GNL2 (G protein nucleolar 2)
- GNL3L (G protein nucleolar 3 like)
- GRWD1 (glutamate rich WD repeat containing 1)
- KRI1 (KRI1 homolog)
- LLPH (LLP homolog, long-term synaptic facilitation factor)
- MAK16 (MAK16 homolog)
- MRTO4 (MRT4 homolog, ribosome maturation factor)
- MYBBP1A (MYB binding protein 1a)
- NKRF (NFKB repressing factor)
- NLE1 (notchless homolog 1)
- NOC3L (NOC3 like DNA replication regulator)
- NOL12 (nucleolar protein 12)
- NOL8 (nucleolar protein 8)
- NOM1 (nucleolar protein with MIF4G domain 1)
- NOP16 (NOP16 nucleolar protein)
- NOP2 (NOP2 nucleolar protein)
- NOP53 (NOP53 ribosome biogenesis factor)
- NPM3 (nucleophosmin/nucleoplasmin 3)
- NSA2 (NSA2 ribosome biogenesis factor)
- NUSAP1 (nucleolar and spindle associated protein 1)
- PAK1IP1 (PAK1 interacting protein 1)
- PARP2 (poly(ADP-ribose) polymerase 2)
- RBM28 (RNA binding motif protein 28)
- RBM34 (RNA binding motif protein 34)
- RDM1 (RAD52 motif containing 1)
- RIOX1 (ribosomal oxygenase 1)
- RIOX2 (ribosomal oxygenase 2)
- RPF1 (ribosome production factor 1 homolog)
- RPF2 (ribosome production factor 2 homolog)
- RPS19BP1 (ribosomal protein S19 binding protein 1)
- RRP12 (ribosomal RNA processing 12 homolog)
- RSL24D1 (ribosomal L24 domain containing 1)
- SDAD1 (SDA1 domain containing 1)
- SPTY2D1 (SPT2 chromatin protein domain containing 1)
- SURF6 (surfeit 6)
- TCOF1 (treacle ribosome biogenesis factor 1)
- TSR1 (TSR1 ribosome maturation factor)
- URB1 (URB1 ribosome biogenesis homolog)
- URB2 (URB2 ribosome biogenesis homolog)
- WDR43 (WD repeat domain 43)
- WDR75 (WD repeat domain 75)

Genes annotated directly: located in, IEA; ISS (9):
- APEX1 (apurinic/apyrimidinic endodeoxyribonuclease 1)
- ARFGEF1 (ADP ribosylation factor guanine nucleotide exchange factor 1)
- EXOSC9 (exosome component 9)
- NUDT16 (nudix hydrolase 16)
- RPL5 (ribosomal protein L5)
- TERT (telomerase reverse transcriptase)
- TUT1 (terminal uridylyl transferase 1, U6 snRNA-specific)
- UTP14A (UTP14A small subunit processome component)
- WDR12 (WD repeat domain 12)

Genes annotated directly: located in, IEA; ISS | is active in, IBA (6):
DDX27 NOL11 NPM1 PARP1 POP5 RRP36

Genes annotated directly: located in, ISS; IEA (31):
ARL4A, MED1, NOAZFP, PDCD2, EXOSC3, ANG, METTL18, SIRT7, MEAF6, NOL9, WDR55, S100A16, PPID, DDX47, TCIM, CAPN3, JMJD6, RPL3, POP7, TRMT10A, OARD1, RBM4, ZPR1, RPP38, RPS10,
PNMA1, RPL11, PLK4, MYC, EEF1A1, SBDS

Genes annotated directly: is active in, IBA | located in, ISS; IEA (5):
ZCCHC4 PRKRIP1 DIMT1 RBIS RSL1D1

Shown not to apply (2):
- H1-8 (H1.8 linker histone): located in, ISS
- AK6 (adenylate kinase 6): located in, ISS

Complexes and other annotated entities (69):
- lncRNA (ENSBTAG00000048448.1): located in, IEA
- lncRNA (ENSBTAG00000048659.1): located in, IEA
- lncRNA (ENSBTAG00000050196.1): located in, IEA
- lncRNA (ENSBTAG00000050196.2): located in, IEA
- lncRNA (ENSBTAG00000050891.1): located in, IEA
- lncRNA (ENSBTAG00000050891.2): located in, IEA
- lncRNA (ENSBTAG00000051151.1): located in, IEA
- lncRNA (ENSBTAG00000053399.1): located in, IEA
- lncRNA (ENSBTAG00000053905.1): located in, IEA
- lncRNA (ENSBTAG00000054053.1): located in, IEA
- lncRNA (ENSBTAG00000054948.1): located in, IEA
- lncRNA (ENSBTAG00000056931.1): located in, IEA
- lncRNA (ENSBTAG00000058694.1): located in, IEA
- lncRNA (ENSBTAG00000063579.1): located in, IEA
- lncRNA (ENSBTAG00000066909.1): located in, IEA
- lncRNA (ENSBTAG00000067633.1): located in, IEA
- lncRNA (ENSBTAG00000069049.1): located in, IEA
- long non-coding RNA NONBTAT001754.2: located in, IEA
- long non-coding RNA NONBTAT002623.2: located in, IEA
- long non-coding RNA NONBTAT008018.2: located in, IEA
- long non-coding RNA NONBTAT008020.2: located in, IEA
- long non-coding RNA NONBTAT008021.2: located in, IEA
- long non-coding RNA NONBTAT008024.2: located in, IEA
- long non-coding RNA NONBTAT008026.2: located in, IEA
- long non-coding RNA NONBTAT009389.2: located in, IEA
- long non-coding RNA NONBTAT009671.2: located in, IEA
- long non-coding RNA NONBTAT009673.2: located in, IEA
- long non-coding RNA NONBTAT009674.2: located in, IEA
- long non-coding RNA NONBTAT009675.2: located in, IEA
- long non-coding RNA NONBTAT009676.2: located in, IEA
- long non-coding RNA NONBTAT012046.2: located in, IEA
- long non-coding RNA NONBTAT016121.2: located in, IEA
- long non-coding RNA NONBTAT016532.2: located in, IEA
- long non-coding RNA NONBTAT016781.2: located in, IEA
- long non-coding RNA NONBTAT017306.2: located in, IEA
- long non-coding RNA NONBTAT017311.2: located in, IEA
- long non-coding RNA NONBTAT018355.2: located in, IEA
- long non-coding RNA NONBTAT020051.2: located in, IEA
- long non-coding RNA NONBTAT020283.2: located in, IEA
- long non-coding RNA NONBTAT021732.2: located in, IEA
- long non-coding RNA NONBTAT021790.2: located in, IEA
- long non-coding RNA NONBTAT023823.2: located in, IEA
- long non-coding RNA NONBTAT025591.2: located in, IEA
- long non-coding RNA NONBTAT025595.2: located in, IEA
- long non-coding RNA NONBTAT025596.2: located in, IEA
- long non-coding RNA NONBTAT025598.2: located in, IEA
- long non-coding RNA NONBTAT026512.2: located in, IEA
- microRNA mir-1940: located in, IEA
- ncRNA: located in, IEA
- partial IPW: located in, IEA
- partial maternally expressed gene 8 transcript variant 5: located in, IEA
- partial maternally expressed gene 8 transcript variant 6: located in, IEA
- partial maternally expressed gene 8 transcript variant 8: located in, IEA
- proline-rich receptor-like protein kinase PERK10 (MEG8): located in, IEA
- scRNA (ENSBTAG00000048866.1): located in, IEA
- Small nucleolar RNA SNORA70 (ENSBTAG00000044361.2): located in, IEA
- Small nucleolar RNA U3: located in, IEA
- Small nucleolar RNA U3 (ENSBTAG00000055934.1): located in, IEA
- Small nucleolar RNA Z196/R39/R59 family (ENSBTAG00000049843.1): located in, IEA
- sno-lncRNA1 transcript variant 1: located in, IEA
- sno-lncRNA1 transcript variant 2: located in, IEA
- sno-lncRNA1 transcript variant 3: located in, IEA
- sno-lncRNA2: located in, IEA
- snoRNA (ENSBTAG00000053159.1): located in, IEA
- snoRNA (ENSBTAG00000054730.1): located in, IEA
- sRNA (ENSBTAG00000051644.1): located in, IEA
- sRNA (ENSBTAG00000053548.1): located in, IEA
- sRNA (ENSBTAG00000053825.1): located in, IEA
- sRNA (ENSBTAG00000054201.1): located in, IEA

Further genes annotated to more specific terms (50):
A0A3Q1LYQ0 A0A3Q1MB96 AKNA BAZ1B BNC2 CAMK4 CLEC3B CNTNAP5 CSNK2B DCAF1 DEAF1 DEK E1BGR6 F1MNS7 FKBP6 FOXJ2 GTF3C3 HOXB5 INO80C IP6K2 KDM4A KMT5B LEO1 LOC505600 NFIC
NFKBIE NUAK1 ORC6 PAF1 PLRG1 POLR1C POLR1D RAE1 RGS22 RNMT RPP21 RPS7 SMAD7 SMARCA5 STOX1 TAF1A TAF1D TAF4B TIAM2 TRIM41 WDR33 WDR36 YY1 ZNF174 ZNF385B

GO term: nucleolus
A small, dense body one or more of which are present in the nucleus of eukaryotic cells. It is rich in RNA and protein, is not bounded by a limiting membrane, and is not seen during mitosis. Its prime function is the transcription of the nucleolar DNA into 45S ribosomal-precursor RNA, the processing of this RNA into 5.8S, 18S, and 28S components of ribosomal RNA, and the association of these components with 5S RNA and proteins synthesized outside the nucleolus. This association results in the formation of ribonucleoprotein precursors; these pass into the cytoplasm and mature into the 40S and 60S subunits of the ribosome.
Identifier: GO:0005730
Parent terms: is a intracellular membraneless organelle; part of nuclear lumen
Child terms with annotated genes: RNA polymerase I transcription regulator complex (4); fibrillar center (66); granular component (4); nucleolar ribonuclease P complex (8); RNA polymerase I complex (12); nucleolar chromatin (1); box H/ACA snoRNP complex (2); small-subunit processome (63); Pwp2p-containing subcomplex of 90S preribosome (3); t-UTP complex (2); UTP-C complex (1); Mpp10 complex (3); eNoSc complex (3); PeBoW complex (3); B-WICH complex (5)
